Organism: Homo sapiens
Source: Human Phenotype Ontology gene annotations

Genes with this phenotype in their diseases (41):
- STX1A (syntaxin 1A): Williams syndrome (ORPHA:904, frequent)
- MAP2K2 (mitogen-activated protein kinase kinase 2): Cardiofaciocutaneous syndrome (ORPHA:1340, frequent)
- PEPD (peptidase D): Prolidase deficiency (ORPHA:742, occasional)
- FGFR2 (fibroblast growth factor receptor 2): Cutis gyrata-acanthosis nigricans-craniosynostosis syndrome (ORPHA:1555, very frequent)
- METTL27 (methyltransferase like 27): Williams syndrome (ORPHA:904, frequent)
- NOTCH2 (notch receptor 2): Hajdu-Cheney syndrome (ORPHA:955, occasional)
- KRAS (KRas proto-oncogene, GTPase): Cardiofaciocutaneous syndrome (ORPHA:1340, frequent)
- CHD7 (chromodomain helicase DNA binding protein 7): CHARGE syndrome (ORPHA:138, occasional)
- FKBP6 (FKBP prolyl isomerase family member 6 (inactive)): Williams syndrome (ORPHA:904, frequent)
- ERI1 (exoribonuclease 1): spondyloepimetaphyseal dysplasia, Guo-Campeau type (OMIM:620663, 2/2)
- LIMK1 (LIM domain kinase 1): Williams syndrome (ORPHA:904, frequent)
- TMEM270 (transmembrane protein 270): Williams syndrome (ORPHA:904, frequent)
- POLR1C (RNA polymerase I and III subunit C): Treacher-Collins syndrome (ORPHA:861, very frequent); Treacher Collins syndrome 3 (OMIM:248390, 3/3)
- TCOF1 (treacle ribosome biogenesis factor 1): Treacher-Collins syndrome (ORPHA:861, very frequent)
- ELN (elastin): Williams syndrome (ORPHA:904, frequent)
- RUNX2 (RUNX family transcription factor 2): Cleidocranial dysplasia (ORPHA:1452, very frequent)
- SF3B4 (splicing factor 3b subunit 4): Nager syndrome (ORPHA:245, very frequent)
- VPS37D (VPS37D subunit of ESCRT-I): Williams syndrome (ORPHA:904, frequent)
- GTF2IRD2 (GTF2I repeat domain containing 2): Williams syndrome (ORPHA:904, frequent)
- RFC2 (replication factor C subunit 2): Williams syndrome (ORPHA:904, frequent)
- POLR1D (RNA polymerase I and III subunit D): Treacher Collins syndrome 2 (OMIM:613717, 5/8); Treacher-Collins syndrome (ORPHA:861, very frequent)
- NBAS (NBAS subunit of NRZ tethering complex): short stature-optic atrophy-Pelger-Huët anomaly syndrome (OMIM:614800, 33/34)
- DNAJC30 (DnaJ heat shock protein family (Hsp40) member C30): Williams syndrome (ORPHA:904, frequent)
- BUD23 (BUD23 rRNA methyltransferase and ribosome maturation factor): Williams syndrome (ORPHA:904, frequent)
- GTF2I (general transcription factor IIi): Williams syndrome (ORPHA:904, frequent)
- CLIP2 (CAP-Gly domain containing linker protein 2): Williams syndrome (ORPHA:904, frequent)
- EIF4H (eukaryotic translation initiation factor 4H): Williams syndrome (ORPHA:904, frequent)
- GTF2IRD1 (GTF2I repeat domain containing 1): Williams syndrome (ORPHA:904, frequent)
- TWIST2 (twist family bHLH transcription factor 2): Ablepharon macrostomia syndrome (ORPHA:920, very frequent); ablepharon macrostomia syndrome (OMIM:200110, 1/10)
- TBL2 (transducin beta like 2): Williams syndrome (ORPHA:904, frequent)
- BRAF (B-Raf proto-oncogene, serine/threonine kinase): Cardiofaciocutaneous syndrome (ORPHA:1340, frequent)
- NECTIN1 (nectin cell adhesion molecule 1): Cleft lip/palate-ectodermal dysplasia syndrome (ORPHA:3253, frequent)
- OFD1 (OFD1 centriole and centriolar satellite protein): Orofaciodigital syndrome type 1 (ORPHA:2750, occasional)
- MAP2K1 (mitogen-activated protein kinase kinase 1): Cardiofaciocutaneous syndrome (ORPHA:1340, frequent)
- BAZ1B (bromodomain adjacent to zinc finger domain 1B): Williams syndrome (ORPHA:904, frequent)
- VPS13B (vacuolar protein sorting 13 homolog B): Cohen syndrome (ORPHA:193, very frequent)
- SEMA3E (semaphorin 3E): CHARGE syndrome (ORPHA:138, occasional)
- NCF1 (neutrophil cytosolic factor 1): Williams syndrome (ORPHA:904, frequent)
- COL11A1 (collagen type XI alpha 1 chain): Marshall syndrome (ORPHA:560, very frequent)
- POLR1B (RNA polymerase I subunit B): Treacher-Collins syndrome (ORPHA:861, very frequent)
- CNOT1 (CCR4-NOT transcription complex subunit 1): Pancreatic agenesis-holoprosencephaly syndrome (ORPHA:556955, occasional)

Further genes annotated to more specific terms (1):
SF3B2

Phenotype: Hypoplasia of the zygomatic bone
Underdevelopment of the zygomatic bone. That is, a reduction in size of the zygomatic bone, including the zygomatic process of the temporal bone of the skull, which forms part of the zygomatic arch.
Identifier: HP:0010669
Synonyms: Cheekbone underdevelopment; Decreased size of cheekbone; Decreased size of zygomatic bone; Hypoplasia of cheekbone; Underdevelopment of cheekbone; Underdevelopment of zygomatic bone
Parent terms: is a Hypoplastic facial bones; is a Abnormal zygomatic bone morphology
Child terms with annotated genes: Maxillozygomatic hypoplasia (1)
